GO0071260 cellular response to mechanical stimulus
Mus musculus, miEAA, miRWalk GO mature

microRNAs (16):
- mmu-miR-103-3p
- mmu-miR-19b-3p
- mmu-miR-301b-3p
- mmu-miR-541-5p
- mmu-miR-340-5p
- mmu-miR-145a-5p
- mmu-miR-324-3p
- mmu-miR-24-3p
- mmu-miR-425-5p
- mmu-miR-297a-5p
- mmu-miR-9-5p
- mmu-miR-107-3p
- mmu-miR-26a-5p
- mmu-miR-17-5p
- mmu-miR-124-3p
- mmu-miR-205-5p
